NCI-H2171
Homo sapiens, Harmonizome dataset COSMIC Cell Line Gene Mutation Profiles

disease: carcinoma; small cell lung cancer (lung primary) (Cell Line Ontology, CLO_0008060)

Set type: cell line
Association: gene-cell line associations by mutation of gene in cell line
Measurement: gene mutation by data aggregation

Genes (311):
PHRF1, HRNR, CLDN8, GLRA3, OR10G7, PCLO, MOSPD2, TENT4A, MELTF, APBA1, ACAA2, ROR2, SEZ6L, LRRC7, MROH2B, ARFGEF3, PLPP7, REG3A, SMARCC1, SLC6A5, TCFL5, OR52D1, HOXD9, ADAMTS12, GDF7,
PRSS38, CEMIP2, PMFBP1, ADGRB3, CRB1, MYH4, XIRP2, AFF2, GTF2E1, MYH6, EPB41L3, OR2M2, PCNX1, TAF1L, TTN, GAA, ADORA2A-AS1, CHD5, SMAD6, STON1-GTF2A1L, ZNF521, PLA2G4F, ITCH, DRD2, PAICS,
ADAM22, MUC4, GLUD2, EME2, DNAJC21, PDYN, MRO, TCF20, TRIP11, PRLH, D2HGDH, MUC5AC, RORB, SYNE1, POTED, TTC39A, AGTPBP1, OBP2A, UGGT2, KLHL4, CLSPN, SPATA21, DEPDC1B, CFAP100, TRAIP,
IL18RAP, ZFAT, IQSEC2, OR13C9, NALCN, OR2M4, OR4M2, GARNL3, PRNP, SECISBP2, RING1, PCID2, EMP2, MYH1, JAM2, WDR49, BCORL1, CELF5, COL11A1, PAXIP1, PRR23C, ITGA1, NLRP12, SLURP1, CAMTA1,
RGS11, MARCO, CDC27, MUC12, SMG1, YLPM1, OR6C3, RPTOR, KRT38, LRTM1, OR51Q1, KIF1A, MUC5B, THEM5, SLC6A9, PDZD7, OR2H2, DNAH5, PRAMEF2, LRRK2, SLC13A1, KRTAP10-9, BRWD3, COL11A2, GPC5,
OMA1, HMCN1, ADGRA1, SERINC2, PRPF3, H4C7, MTUS2, GABRA2, DENND10, CPS1, PDE11A, KCNA10, CHSY1, LRRC32, IL31RA, CACNA1A, ADGRE3, DOCK3, SLC52A2, PCDH15, COL22A1, SCYL3, CENPQ, LRRC43, SPACA3,
FRG1, SCAPER, DACT1, WDR54, OSM, ALOX12B, HNF1A, PLA2R1, SNAP25, PLXNB2, ANKIB1, ACIN1, LAMB4, MBD5, IL32, TGFBR1, OR14K1, CYLC1, HSF5, GZMH, NASP, RIC1, CCDC27, USF3, RB1,
SNTG1, CNTNAP3B, KMT2D, MYBL2, STAB2, GRM5, FLT1, UNC79, PRKG1, NKX3-1, ANKEF1, UBR3, OR8K1, ANKRD30A, SERPINB7, HINT1, SLC22A23, PLA2G5, COLEC12, HFM1, SLC25A41, TIMD4, FBXO4, MYH13, ZFR,
BAZ2B, TRIM42, GRIK4, MROH7, LYST, ADAM30, AGMO, CFAP44, ANGPTL6, LUC7L2, RALGAPA2, STBD1, RPL23A, CSHL1, TMPRSS15, GHRH, IMPDH1, OR5H15, PTPRD, ARRDC2, SLIT1, ARPP21, GRIK2, MTHFR, OR5A2,
GRID1, TGM6, DRC1, FNDC7, OR2A12, CYP4X1, ATP6V0A4, GALK2, IQCN, TDRD6, ZNF19, HSPA14, MAS1L, SLC10A2, BRD4, ZNF227, SNX14, TRIM48, SLC2A13, MFN1, SNPH, CD274, PRDM9, PPL, CDC5L,
TAAR6, SLC1A3, PADI4, GNE, AGRN, ATG2B, PEG10, TEP1, CYP4F11, OR8J3, NACC1, GSTZ1, SH2D3C, FBL, HAUS5, KRT40, SPTA1, LRRIQ1, APBA2, OR5T3, SLFN11, METTL3, ADCY1, DCX, ALOXE3,
RADIL, CALB2, ZPR1, N4BP2L2, LGI1, TECPR1, PDZD8, HDHD2, FLYWCH2, GMPR, CCNB3, OBSCN, ITGB6, DNAH14, TBX5, OR11L1, GAN, WIZ, THSD7A, EYS, DEFB113, H2BC10, IGLL1, FAP, KRABD5,
SLC52A1, ZNF492, RAB40AL, CSMD3, TP53, ST6GALNAC3, MGAM, DZANK1, SLC71A1, EXD2, CARM1
